Organism: Sus scrofa
Source: Gene Ontology annotations
Aspect: biological process
Evidence codes: IEA electronic annotation

Genes annotated directly (3):
- CNR1 (cannabinoid receptor 1): involved in, IEA
- CNR2 (cannabinoid receptor 2): involved in, IEA
- GPR55 (G protein-coupled receptor 55): involved in, IEA

Further genes annotated to more specific terms (1):
ALOX15B

GO term: cannabinoid signaling pathway
A G protein-coupled receptor signaling pathway initiated by a cannabinoid binding to its receptor on the cell surface, and ending with the regulation of a downstream cellular process, e.g. transcription. Cannabinoids are a class of diverse chemical compounds that include the endocannabinoids and the phytocannabinoids.
Identifier: GO:0038171
Synonyms: cannabinoid receptor signaling pathway; cannabinoid-activated signaling pathway; cannabinoid-mediated signaling pathway
Parent terms: is a G protein-coupled receptor signaling pathway
Child terms with annotated genes: endocannabinoid signaling pathway (1)
